Organism: Candida albicans SC5314
Source: Gene Ontology annotations
Aspect: biological process
Evidence codes: IBA biological aspect of ancestor; IEA electronic annotation

Genes annotated directly (3):
- CAALFM_C200110WA (uncharacterized protein): acts upstream of or within, IEA | involved in, IBA
- ABC1 (protein kinase): acts upstream of or within, IEA | involved in, IBA
- CAALFM_C700300WA: acts upstream of or within, IEA | involved in, IBA

Genes annotated directly: involved in, IBA (9):
CAALFM_C301610WA CAALFM_C501290CA CAALFM_CR00570WA CAALFM_CR09590WA CAALFM_CR10600CA COQ3 COQ4 COQ5 COQ6

GO term: ubiquinone biosynthetic process
The chemical reactions and pathways resulting in the formation of ubiquinone, a lipid-soluble electron-transporting coenzyme.
Identifier: GO:0006744
Synonyms: coenzyme Q biosynthesis; coenzyme Q biosynthetic process; ubiquinone anabolism; ubiquinone biosynthesis; ubiquinone formation; ubiquinone synthesis
Parent terms: is a ubiquinone metabolic process; is a quinone biosynthetic process
